Organism: Rattus norvegicus
Source: Gene Ontology annotations
Aspect: biological process
Evidence codes: IBA biological aspect of ancestor; IMP mutant phenotype; ISO sequence orthology; ISS sequence or structural similarity; TAS traceable author statement

Genes annotated directly (4):
- Acr (acrosin): acts upstream of or within, ISO | involved in, IMP PMID:28859281; TAS PMID:8037773
- Dkkl1 (dickkopf like acrosomal protein 1): involved in, ISO
- Tnp2 (transition protein 2): acts upstream of or within, ISO | involved in, IBA
- Hyal3 (hyaluronidase 3): involved in, ISS; ISO

Genes annotated directly: acts upstream of or within, ISO (11):
B4galt1, Garin2, Garin3, Garin5a, Garin5b, Hexb, Pithd1, Ppp3cc, Ppp3r2, Smcp, Tbxt

GO term: penetration of zona pellucida
The infiltration by sperm of the zona pellucida to reach the oocyte. The process involves digestive enzymes from a modified lysosome called the acrosome, situated at the head of the sperm.
Identifier: GO:0007341
Parent terms: is a multi-multicellular organism process; is a multicellular organismal reproductive process; part of single fertilization
